Organism: Mus musculus
Source: miEAA, GO Annotations indirect mature

microRNAs (29):
mmu-miR-34a-3p mmu-miR-3065-5p mmu-miR-466l-5p mmu-miR-181d-5p mmu-miR-669f-3p mmu-miR-181a-5p mmu-miR-34a-5p mmu-miR-465b-5p mmu-miR-466d-5p mmu-miR-539-3p mmu-miR-377-3p mmu-miR-34c-5p mmu-miR-146a-5p mmu-miR-3101-5p mmu-miR-124-3p mmu-miR-27a-3p mmu-miR-381-3p mmu-miR-344b-3p mmu-miR-465a-5p mmu-miR-181b-5p mmu-miR-465c-5p mmu-miR-146b-5p mmu-miR-139-5p mmu-miR-146a-3p mmu-miR-466i-5p
mmu-miR-380-3p mmu-miR-466k mmu-miR-340-5p mmu-miR-181c-5p

microRNA set: collecting duct development (GO:0072044)
